Gabriele-de Vries syndrome
Homo sapiens, Rat Genome Database disease ontology annotations

An autosomal dominant intellectual developmental disorder characterized by delayed psychomotor development, variable cognitive impairment, often with behavioral problems, feeding problems, some movement abnormalities, and dysmorphic facial features that has material basis in heterozygous mutation in the YY1 gene on chromosome 14q32.

Identifier: DOID:0070802
Synonyms: GADEVS; YY1-RELATED CONDITION
Parent terms: is a autosomal dominant intellectual developmental disorder; is a syndrome
Evidence codes: IAGP association of genotype and phenotype

Genes annotated directly (1):
- YY1 (YY1 transcription factor): IAGP from ClinVar; IAGP from OMIM; IAGP from ClinVar PMID:15190078; 1 more
